AC132217.4
Homo sapiens, LncTarD

Positively regulated targets (1):
- IGF2 (insulin like growth factor 2): Esophagus squamous cell carcinoma, interact with mRNA, cell migration(+);epithelial to mesenchymal transition(+); PMID 28823965
